hsa05332 Graft versus host disease
Homo sapiens, miEAA, miRWalk Pathways mature

microRNAs (36):
- hsa-miR-98-5p
- hsa-let-7a-5p
- hsa-miR-122-5p
- hsa-miR-365a-3p
- hsa-miR-1-3p
- hsa-miR-15b-5p
- hsa-miR-152-3p
- hsa-miR-148b-3p
- hsa-miR-29b-3p
- hsa-miR-504-5p
- hsa-miR-155-5p
- hsa-miR-409-3p
- hsa-miR-16-5p
- hsa-miR-21-5p
- hsa-miR-296-3p
- hsa-miR-132-3p
- hsa-miR-19a-3p
- hsa-let-7e-5p
- hsa-miR-423-3p
- hsa-miR-26b-5p
- hsa-miR-183-5p
- hsa-miR-203a-3p
- hsa-miR-148a-3p
- hsa-miR-15a-5p
- hsa-miR-9-5p
- hsa-miR-335-5p
- hsa-miR-92a-3p
- hsa-miR-106a-5p
- hsa-miR-26a-5p
- hsa-miR-146a-5p
- hsa-miR-204-5p
- hsa-miR-181c-5p
- hsa-miR-615-3p
- hsa-miR-124-3p
- hsa-miR-191-5p
- hsa-miR-484
